Organism: Saccharomyces cerevisiae S288C
Source: Saccharomyces Genome Database phenotype annotations

Genes whose perturbation gives this phenotype (1):
- CPR1 (peptidylprolyl isomerase CPR1): null, classical genetics PMID:17116574

Phenotype: vegetative growth: absent (sulfuric acid)
Parent terms: is a vegetative growth: absent
